microRNA set: WNK2
Species: Homo sapiens
Database: miEAA, miRTarBase mature

microRNAs (24):
hsa-miR-4654, hsa-miR-222-5p, hsa-miR-5196-5p, hsa-miR-629-3p, hsa-miR-4648, hsa-miR-3129-5p, hsa-miR-199b-3p, hsa-miR-6778-5p, hsa-miR-1233-5p, hsa-miR-7114-5p, hsa-miR-4267, hsa-miR-4493, hsa-miR-4769-5p, hsa-miR-3925-3p, hsa-miR-519e-5p, hsa-miR-760, hsa-miR-766-3p, hsa-miR-199a-3p, hsa-miR-134-3p, hsa-miR-936, hsa-miR-3160-5p, hsa-miR-515-5p, hsa-miR-3194-3p, hsa-miR-4747-5p
